microRNA set: GO0042589 zymogen granule membrane
Species: Mus musculus
Database: miEAA, miRWalk GO mature

microRNAs (5):
mmu-miR-181a-5p, mmu-miR-324-3p, mmu-miR-149-5p, mmu-miR-425-5p, mmu-miR-9-5p
